# WAY-384331

Organism: Homo sapiens
Source: Probes & Drugs

Targets (6):
- RORC (RAR related orphan receptor C): biochemical pActivity 4.65
- MAPT (microtubule associated protein tau): biochemical pActivity 5.55
- NPC1 (NPC intracellular cholesterol transporter 1): biochemical pActivity 5.7
- SMN1 (survival of motor neuron 1, telomeric): biochemical pActivity 4.95
- LMNA (lamin A/C): biochemical pActivity 4.45
- RAB9A (RAB9A, member RAS oncogene family): biochemical pActivity 5.4
